Collagen formation
Rattus norvegicus, Reactome, Enrichment Map gene sets

Identifier: R-RNO-1474290.1
Note: members projected from human orthologs

Genes (73):
Adamts14, Adamts2, Adamts3, Bmp1, Col10a1, Col11a1, Col11a2, Col13a1, Col14a1, Col15a1, Col16a1, Col17a1, Col18a1, Col19a1, Col1a1, Col1a2, Col20a1, Col22a1, Col23a1, Col25a1, Col26a1, Col28a1, Col2a1, Col3a1, Col4a1,
Col4a2, Col4a3, Col4a4, Col4a5, Col4a6, Col5a1, Col5a2, Col5a3, Col6a2, Col6a3, Col6a5, Col6a6, Col7a1, Col8a1, Col8a2, Col9a2, Col9a3, Colgalt1, Colgalt2, Cts7l2, Ctsb, Ctsl, Ctss, Gpr162, Lox,
Loxl1, Loxl2, Loxl3, Loxl4, Mmp13, Mmp20, Mmp3, Mmp7, Mmp9, P3h2, P4ha1, P4ha2, P4ha3, P4hb, Pcolce, Pcolce2, Plod1, Plod2, Plod3, Pxdn, Serpinh1, Tll1, Tll2
